# Apnea

Organism: Homo sapiens
Source: Human Phenotype Ontology gene annotations

Lack of breathing with no movement of the respiratory muscles and no exchange of air in the lungs. This term refers to a disposition to have recurrent episodes of apnea rather than to a single event.

Genes with this phenotype in their diseases (203):
- ABCA3: interstitial lung disease due to ABCA3 deficiency (OMIM:610921)
- ACY1 (aminoacylase 1): Aminoacylase 1 deficiency (ORPHA:137754, occasional)
- ADAM22: developmental and epileptic encephalopathy, 61 (OMIM:617933, 1/1)
- ADGRG1: Bilateral perisylvian polymicrogyria (ORPHA:98889, occasional)
- AHI1: Joubert syndrome with ocular anomaly (ORPHA:220493, very frequent); Isolated Joubert syndrome (ORPHA:475, very frequent)
- ALPL: infantile hypophosphatasia (OMIM:241500)
- AMER1: osteopathia striata with cranial sclerosis (OMIM:300373)
- AP3D1: Hermansky-Pudlak syndrome 10 (OMIM:617050, 1/1)
- ARL13B: Isolated Joubert syndrome (ORPHA:475, very frequent)
- ARL3 (ARF like GTPase 3): Isolated Joubert syndrome (ORPHA:475, very frequent)
- ARMC9: Isolated Joubert syndrome (ORPHA:475, very frequent); Joubert syndrome 30 (OMIM:617622, 3/11)
- ASXL1: Bohring-Opitz syndrome (ORPHA:97297, frequent)
- ATP1A2: Alternating hemiplegia of childhood (ORPHA:2131, occasional)
- ATP1A3: Alternating hemiplegia of childhood (ORPHA:2131, occasional)
- ATP5F1A: mitochondrial complex V (ATP synthase) deficiency, nuclear type 4B (OMIM:615228, 2/2)
- B9D1 (B9 domain containing 1): Isolated Joubert syndrome (ORPHA:475, very frequent)
- B9D2 (B9 domain containing 2): Isolated Joubert syndrome (ORPHA:475, very frequent)
- BCHE: butyrylcholinesterase deficiency (OMIM:617936)
- BRAT1: neurodevelopmental disorder with cerebellar atrophy and with or without seizures (OMIM:618056); neonatal-onset encephalopathy with rigidity and seizures (OMIM:614498, 5/6)
- BTD: biotinidase deficiency (OMIM:253260); Biotinidase deficiency (ORPHA:79241, occasional)
- BUB1: Mosaic variegated aneuploidy syndrome (ORPHA:1052, occasional)
- BUB1B: Mosaic variegated aneuploidy syndrome (ORPHA:1052, occasional)
- BUB3: Mosaic variegated aneuploidy syndrome (ORPHA:1052, occasional)
- CACNA1A: Alternating hemiplegia of childhood (ORPHA:2131, occasional)
- CAMK2B: intellectual developmental disorder, autosomal dominant 54 (OMIM:617799, 3/10)
- CAPNS1: primary pulmonary hypertension 6 (OMIM:620777, 4/4)
- CBY1: Isolated Joubert syndrome (ORPHA:475, very frequent)
- CC2D2A: Joubert syndrome with oculorenal defect (ORPHA:2318, very frequent); Joubert syndrome with hepatic defect (ORPHA:1454, very frequent); Joubert syndrome 9 (OMIM:612285, 12/20)
- CDKL5: CDKL5-deficiency disorder (ORPHA:505652, occasional)
- CEP104: Isolated Joubert syndrome (ORPHA:475, very frequent)
- CEP120: Joubert syndrome with ocular anomaly (ORPHA:220493, very frequent); Isolated Joubert syndrome (ORPHA:475, very frequent)
- CEP290 (centrosomal protein 290): Joubert syndrome with oculorenal defect (ORPHA:2318, very frequent)
- CEP41: Joubert syndrome with ocular anomaly (ORPHA:220493, very frequent); Isolated Joubert syndrome (ORPHA:475, very frequent)
- CEP57: Mosaic variegated aneuploidy syndrome (ORPHA:1052, occasional)
- CLCN7 (Cl-/H+ antiporter 7): Autosomal recessive malignant osteopetrosis (ORPHA:667, occasional)
- COQ4: neonatal encephalomyopathy-cardiomyopathy-respiratory distress syndrome (OMIM:616276, 1/2)
- CPLANE1: Isolated Joubert syndrome (ORPHA:475, very frequent); Orofaciodigital syndrome type 6 (ORPHA:2754, occasional)
- CPT2: carnitine palmitoyl transferase II deficiency, neonatal form (OMIM:608836)
- CRLS1: combined oxidative phosphorylation deficiency 57 (OMIM:620167, 1/4)
- CRYAB: fatal infantile hypertonic myofibrillar myopathy (OMIM:613869, 1/8)
- CSPP1: Joubert syndrome 21 (OMIM:615636); Joubert syndrome with Jeune asphyxiating thoracic dystrophy (ORPHA:397715, occasional); Isolated Joubert syndrome (ORPHA:475, very frequent)
- CTSD: neuronal ceroid lipofuscinosis 10 (OMIM:610127, 4/4)
- D2HGDH: D-2-hydroxyglutaric aciduria 1 (OMIM:600721)
- DAGLA: benign paroxysmal tonic upgaze of childhood with ataxia (OMIM:168885, 1/1)
- DDC: aromatic L-amino acid decarboxylase deficiency (OMIM:608643, 6/11)
- DHRSX: congenital disorder of glycosylation, type 1DD (OMIM:301133, 2/4)
- DPAGT1: DPAGT1-congenital disorder of glycosylation (OMIM:608093, occasional)
- DST: lethal congenital contracture syndrome 12 (OMIM:621511, 1/1); congenital myopathy 29 (OMIM:621510, 1/1); hereditary sensory and autonomic neuropathy type 6 (OMIM:614653, 2/3)
- ECHS1: mitochondrial short-chain Enoyl-Coa hydratase 1 deficiency (OMIM:616277, 2/2)
- EEFSEC: neurodevelopmental disorder with progressive spasticity and brain abnormalities (OMIM:621102, 1/1)
- EPG5: neurodevelopmental disorder with parkinsonism or other movement abnormalities (OMIM:621506, 5/8)
- FAM149B1: Orofaciodigital syndrome type 6 (ORPHA:2754, occasional)
- FBN1: Shprintzen-Goldberg syndrome (ORPHA:2462, occasional)
- FBP1: fructose-1,6-bisphosphatase deficiency (OMIM:229700)
- FBXO22: Tayoun-Maawali syndrome (OMIM:621184, 1/14)
- FDXR: multiple mitochondrial dysfunctions syndrome 9B (OMIM:620887, 3/3)
- GABBR2: neurodevelopmental disorder with poor language and loss of hand skills (OMIM:617903)
- GABRA1: developmental and epileptic encephalopathy, 19 (OMIM:615744, 1/1)
- GBA1: Gaucher disease perinatal lethal (OMIM:608013); Gaucher disease type II (OMIM:230900, 1/2)
- GCSH: multiple mitochondrial dysfunctions syndrome 7 (OMIM:620423, 2/2)
- GLRA1: hyperekplexia 1 (OMIM:149400)
- GLUL: congenital brain dysgenesis due to glutamine synthetase deficiency (OMIM:610015, 1/1)
- GNAI3: auriculocondylar syndrome 1 (OMIM:602483)
- GNB2: neurodevelopmental disorder with hypotonia and dysmorphic facies (OMIM:619503, 1/12)
- GPHN: hyperekplexia 1 (OMIM:149400)
- GRIK2: neurodevelopmental disorder with impaired language and ataxia and with or without seizures (OMIM:619580, 1/11)
- GRIN1: developmental and epileptic encephalopathy 101 (OMIM:619814, 1/1)
- HDAC4: neurodevelopmental disorder with central hypotonia and dysmorphic facies (OMIM:619797, 2/6)
- HDAC9: auriculocondylar syndrome 4 (OMIM:620457, 4/10)
- HMGCL: 3-hydroxy-3-methylglutaric aciduria (ORPHA:20, occasional)
- HSPD1: leukodystrophy, hypomyelinating, 4 (OMIM:612233, 6/10)
- HSPG2: Schwartz-Jampel syndrome (ORPHA:800, occasional)
- HTRA2: 3-methylglutaconic aciduria type 8 (OMIM:617248)
- HYLS1: Isolated Joubert syndrome (ORPHA:475, very frequent)
- IFT74: Isolated Joubert syndrome (ORPHA:475, very frequent)
- INPP5E: Joubert syndrome with ocular anomaly (ORPHA:220493, very frequent); Joubert syndrome with hepatic defect (ORPHA:1454, very frequent); Isolated Joubert syndrome (ORPHA:475, very frequent)
- JKAMP: neurodevelopmental disorder with seizures and impaired intellectual and language development (OMIM:621533, 1/1)
- KAT6B: Genitopatellar syndrome (ORPHA:85201, occasional)
- KATNIP: Isolated Joubert syndrome (ORPHA:475, very frequent)
- KCNJ11 (potassium inwardly rectifying channel subfamily J member 11): Autosomal recessive hyperinsulinism due to Kir6.2 deficiency (ORPHA:79644, occasional)
- KCNQ2: Self-limited infantile epilepsy (ORPHA:306, frequent); Self-limited neonatal/infantile epilepsy (ORPHA:140927, occasional); Self-limited neonatal epilepsy (ORPHA:1949, frequent); 1 more
- KCNQ3: Self-limited infantile epilepsy (ORPHA:306, frequent); Self-limited neonatal epilepsy (ORPHA:1949, frequent)
- KIAA0586: Joubert syndrome with Jeune asphyxiating thoracic dystrophy (ORPHA:397715, occasional); Isolated Joubert syndrome (ORPHA:475, very frequent); Joubert syndrome 23 (OMIM:616490, 4/8)
- KIAA0753: Isolated Joubert syndrome (ORPHA:475, very frequent); Orofaciodigital syndrome type 6 (ORPHA:2754, occasional)
- KIF5A: myoclonus, intractable, neonatal (OMIM:617235, 2/2)
- KIF7: Orofaciodigital syndrome type 6 (ORPHA:2754, occasional)
- LBX1: central hypoventilation syndrome, congenital, 3 (OMIM:619483, 2/2)
- LIAS: lipoic acid synthetase deficiency (OMIM:614462)
- LIFR: Stüve-Wiedemann syndrome 1 (OMIM:601559); Stüve-Wiedemann syndrome (ORPHA:3206, frequent)
- MCCC1: 3-methylcrotonyl-CoA carboxylase 1 deficiency (OMIM:210200)
- MECP2: X-linked intellectual disability-psychosis-macroorchidism syndrome (OMIM:300055, 1/1); severe neonatal-onset encephalopathy with microcephaly (OMIM:300673); MECP2-related severe neonatal encephalopathy (ORPHA:209370, very frequent); 1 more
- MINPP1: pontocerebellar hypoplasia, type 16 (OMIM:619527, 1/8)
- MKS1 (MKS transition zone complex subunit 1): Joubert syndrome with ocular anomaly (ORPHA:220493, very frequent); Isolated Joubert syndrome (ORPHA:475, very frequent)
- MOGS: MOGS-CDG (ORPHA:79330, occasional)
- MRPL39: combined oxidative phosphorylation deficiency 59 (OMIM:620646, 1/3)
- MSL2: Karayol-Borroto-Haghshenas neurodevelopmental syndrome (OMIM:620985, 2/2)
- MT-ATP6 (mitochondrially encoded ATP synthase 6): Mitochondrial DNA-associated Leigh syndrome (ORPHA:255210, occasional)
- MT-ND1: Mitochondrial DNA-associated Leigh syndrome (ORPHA:255210, occasional)
- MT-ND2: Mitochondrial DNA-associated Leigh syndrome (ORPHA:255210, occasional)
- MT-ND3 (mitochondrially encoded NADH dehydrogenase 3): Mitochondrial DNA-associated Leigh syndrome (ORPHA:255210, occasional)
- MT-ND4: Mitochondrial DNA-associated Leigh syndrome (ORPHA:255210, occasional)
- MT-ND5: Mitochondrial DNA-associated Leigh syndrome (ORPHA:255210, occasional)
- MT-ND6: Mitochondrial DNA-associated Leigh syndrome (ORPHA:255210, occasional)
- MT-TK: Mitochondrial DNA-associated Leigh syndrome (ORPHA:255210, occasional)
- MT-TL1: Mitochondrial DNA-associated Leigh syndrome (ORPHA:255210, occasional)
- MT-TL2: Alternating hemiplegia of childhood (ORPHA:2131, occasional)
- MT-TV: Mitochondrial DNA-associated Leigh syndrome (ORPHA:255210, occasional)
- MT-TW: Mitochondrial DNA-associated Leigh syndrome (ORPHA:255210, occasional)
- MTHFR: Homocystinuria due to methylene tetrahydrofolate reductase deficiency (ORPHA:395, occasional)
- MYL1: congenital myopathy with reduced type 2 muscle fibers (OMIM:618414, 1/2)
- MYO1H: central hypoventilation syndrome, congenital, 2, and autonomic dysfunction (OMIM:619482, 3/3)
- MYO9A: myasthenic syndrome, congenital, 24, presynaptic (OMIM:618198)
- NAA10: Ogden syndrome (OMIM:300855, 3/8)
- NDUFA11: mitochondrial complex I deficiency, nuclear type 14 (OMIM:618236, 3/7)
- NDUFA2: mitochondrial complex I deficiency, nuclear type 13 (OMIM:618235, 1/1)
- NDUFA6: mitochondrial complex I deficiency, nuclear type 33 (OMIM:618253, 1/4)
- NDUFAF2: mitochondrial complex I deficiency, nuclear type 10 (OMIM:618233)
- NDUFS1: mitochondrial complex I deficiency, nuclear type 5 (OMIM:618226, 1/3)
- NDUFS2: mitochondrial complex I deficiency, nuclear type 6 (OMIM:618228, 1/6)
- NDUFS4: mitochondrial complex I deficiency, nuclear type 1 (OMIM:252010, 1/1)
- NDUFS8: mitochondrial complex I deficiency, nuclear type 2 (OMIM:618222)
- NDUFV1: mitochondrial complex I deficiency, nuclear type 4 (OMIM:618225)
- NEB: nemaline myopathy 2 (OMIM:256030)
- NEK1: Orofaciodigital syndrome type 2 (ORPHA:2751, occasional)
- NFIX: Marshall-Smith syndrome (OMIM:602535)
- NPHP1: Joubert syndrome with renal defect (ORPHA:220497, very frequent)
- NSD1: Sotos syndrome (OMIM:117550, 1/1)
- NUP214: encephalopathy, acute, infection-induced, susceptibility to, 9 (OMIM:618426, 3/3)
- OFD1: Isolated Joubert syndrome (ORPHA:475, very frequent); Orofaciodigital syndrome type 6 (ORPHA:2754, occasional)
- OPA1: mitochondrial DNA depletion syndrome 14B (cardioencephalomyopathic type) (OMIM:616896, 2/2)
- OSTM1 (osteoclastogenesis associated transmembrane protein 1): Autosomal recessive malignant osteopetrosis (ORPHA:667, occasional)
- PAN2: developmental delay with variable cardiac and renal congenital anomalies and dysmorphic facies (OMIM:621384, 1/1)
- PCCA: propionic acidemia (OMIM:606054)
- PCCB: propionic acidemia (OMIM:606054)
- PCK1 (phosphoenolpyruvate carboxykinase 1): phosphoenolpyruvate carboxykinase deficiency, cytosolic (OMIM:261680)
- PDE6D: Isolated Joubert syndrome (ORPHA:475, very frequent); Orofaciodigital syndrome type 6 (ORPHA:2754, occasional)
- PEX1: peroxisome biogenesis disorder 1A (Zellweger) (OMIM:214100, 1/1)
- PEX13: peroxisome biogenesis disorder 11A (Zellweger) (OMIM:614883)
- PEX5: peroxisome biogenesis disorder 2A (Zellweger) (OMIM:214110)
- PHOX2B: central hypoventilation syndrome, congenital, 1, with or without Hirschsprung disease (OMIM:209880)
- PI4KA (phosphatidylinositol 4-kinase alpha): Bilateral perisylvian polymicrogyria (ORPHA:98889, occasional)
- PIBF1: Isolated Joubert syndrome (ORPHA:475, very frequent); Joubert syndrome 33 (OMIM:617767, 2/5)
- PIGA: multiple congenital anomalies-hypotonia-seizures syndrome 2 (OMIM:300868, 3/3)
- PLAA: PLAA-associated neurodevelopmental disorder (ORPHA:521426, frequent); neurodevelopmental disorder with progressive microcephaly, spasticity, and brain anomalies (OMIM:617527)
- PLCB4: auriculocondylar syndrome 2 (OMIM:614669)
- PLPBP: epilepsy, early-onset, vitamin B6-dependent (OMIM:617290, 1/7)
- PRKAG2: lethal congenital glycogen storage disease of heart (OMIM:261740, 1/5)
- PRNP (prion protein (Kanno blood group)): fatal familial insomnia (OMIM:600072)
- PRRT2: Self-limited infantile epilepsy (ORPHA:306, frequent)
- PSAT1 (phosphoserine aminotransferase 1): PSAT deficiency (OMIM:610992, 1/2)
- PTF1A: permanent neonatal diabetes mellitus-pancreatic and cerebellar agenesis syndrome (OMIM:609069)
- PURA: Severe neonatal hypotonia-seizures-encephalopathy syndrome due to 5q31.3 microdeletion (ORPHA:314655, occasional)
- RARS2: pontocerebellar hypoplasia type 6 (OMIM:611523, 2/3)
- RBM10: TARP syndrome (ORPHA:2886, occasional)
- RHOBTB2: Alternating hemiplegia of childhood (ORPHA:2131, occasional)
- RNF125: Tenorio syndrome (OMIM:616260, 1/6)
- RPGRIP1L: Joubert syndrome with renal defect (ORPHA:220497, very frequent); Joubert syndrome with hepatic defect (ORPHA:1454, very frequent)
- SATB2 (SATB homeobox 2): chromosome 2q32-q33 deletion syndrome (OMIM:612313, 1/1)
- SCN2A: Self-limited infantile epilepsy (ORPHA:306, frequent); Self-limited neonatal/infantile epilepsy (ORPHA:140927, occasional); Alternating hemiplegia of childhood (ORPHA:2131, occasional); 1 more
- SCN4A: paramyotonia congenita of Von Eulenburg (OMIM:168300, 1/1); Myotonia fluctuans (ORPHA:99734, very rare); congenital myasthenic syndrome 16 (OMIM:614198, 1/1)
- SCN8A: Self-limited infantile epilepsy (ORPHA:306, frequent)
- SCO1: mitochondrial complex IV deficiency, nuclear type 4 (OMIM:619048, 1/1)
- SEPSECS: Pontocerebellar hypoplasia type 2 (ORPHA:2524, frequent)
- SFTPB: surfactant metabolism dysfunction, pulmonary, 1 (OMIM:265120, 3/5)
- SKI: Shprintzen-Goldberg syndrome (ORPHA:2462, occasional)
- SLC18A3: congenital myasthenic syndrome 21 (OMIM:617239, 1/2)
- SLC1A3: Alternating hemiplegia of childhood (ORPHA:2131, occasional)
- SLC25A12: developmental and epileptic encephalopathy, 39 (OMIM:612949, 1/1)
- SLC2A1: Alternating hemiplegia of childhood (ORPHA:2131, occasional)
- SLC5A7: congenital myasthenic syndrome 20 (OMIM:617143, 4/5)
- SLC6A5: hyperekplexia 3 (OMIM:614618, 1/6)
- SLC6A9: atypical glycine encephalopathy (OMIM:617301)
- SNX10: Autosomal recessive malignant osteopetrosis (ORPHA:667, occasional)
- SOX9: campomelic dysplasia (OMIM:114290, 3/5)
- SPINK5: Netherton syndrome (OMIM:256500, 1/1)
- SPOUT1: neurodevelopmental disorder with poor growth, seizures, and brain abnormalities (OMIM:621154, 1/1)
- SRPX2 (sushi repeat containing protein X-linked 2): Bilateral perisylvian polymicrogyria (ORPHA:98889, occasional)
- STAT2: pseudo-TORCH syndrome 3 (OMIM:618886, 2/2)
- SUCLG1 (succinate-CoA ligase GDP/ADP-forming subunit alpha): Fatal infantile lactic acidosis with methylmalonic aciduria (ORPHA:17, occasional)
- SUFU: Isolated Joubert syndrome (ORPHA:475, very frequent)
- TCIRG1: Autosomal recessive malignant osteopetrosis (ORPHA:667, occasional)
- TCTN1: Isolated Joubert syndrome (ORPHA:475, very frequent)
- TCTN2: Isolated Joubert syndrome (ORPHA:475, very frequent)
- TCTN3: Isolated Joubert syndrome (ORPHA:475, very frequent); Orofaciodigital syndrome type 6 (ORPHA:2754, occasional)
- TMEM107: orofaciodigital syndrome 16 (OMIM:617563)
- TMEM138: Joubert syndrome with oculorenal defect (ORPHA:2318, very frequent)
- TMEM216: Joubert syndrome with oculorenal defect (ORPHA:2318, very frequent); Orofaciodigital syndrome type 6 (ORPHA:2754, occasional)
- TMEM218 (transmembrane protein 218): Isolated Joubert syndrome (ORPHA:475, very frequent)
- TMEM231: Joubert syndrome with oculorenal defect (ORPHA:2318, very frequent); Orofaciodigital syndrome type 6 (ORPHA:2754, occasional)
- TMEM237: Joubert syndrome with renal defect (ORPHA:220497, very frequent); Joubert syndrome with oculorenal defect (ORPHA:2318, very frequent); Isolated Joubert syndrome (ORPHA:475, very frequent)
- TMEM67: Joubert syndrome with hepatic defect (ORPHA:1454, very frequent); Isolated Joubert syndrome (ORPHA:475, very frequent)
- TNFSF11: Autosomal recessive malignant osteopetrosis (ORPHA:667, occasional)
- TOE1: pontocerebellar hypoplasia type 7 (OMIM:614969, 3/13)
- TOGARAM1: Isolated Joubert syndrome (ORPHA:475, very frequent)
- TOPORS: Orofaciodigital syndrome type 6 (ORPHA:2754, occasional)
- TRIP13: Mosaic variegated aneuploidy syndrome (ORPHA:1052, occasional)
- TSEN15: Pontocerebellar hypoplasia type 2 (ORPHA:2524, frequent)
- TSEN2: Pontocerebellar hypoplasia type 2 (ORPHA:2524, frequent)
- TSEN34: Pontocerebellar hypoplasia type 2 (ORPHA:2524, frequent)
- TSEN54: Pontocerebellar hypoplasia type 2 (ORPHA:2524, frequent)
- TSPYL1: sudden infant death-dysgenesis of the testes syndrome (OMIM:608800)
- ZC4H2: Wieacker-Wolff syndrome (OMIM:314580)
- ZNF423: Joubert syndrome with oculorenal defect (ORPHA:2318, very frequent)

Further genes annotated to more specific terms (55):
ACADSB, ARSL, BICD2, CDON, CHAT, CHRNE, CISD2, CRIPTO, DISP1, DLL1, FARS2, FGF13, FGF8, FGFR1, FGFR3, FOXH1, GAS1, GLI2, HACD1, IBA57, MAGEL2, MED16, NACC1, NDN, NFU1,
NODAL, NR4A2, NTNG1, OCA2, PDHA1, PLA2G6, PLCH1, PSAP, PTCH1, RBMX, RNU4-2, SCN5A, SGSM3, SHH, SIX3, SLC25A20, SLC39A8, SMC1A, SNRPN, STAG2, STIL, SYT1, TBR1, TECPR2, TGIF1,
TTC19, UGGT1, WFS1, WSB2, ZIC2

Identifier: HP:0002104
Synonyms: Absence of spontaneous respiration; Apneic episodes; Apnoea
Parent terms: is a Abnormal pattern of respiration
Child terms with annotated genes: Central apnea (45); Apneic episodes precipitated by illness, fatigue, stress (3); Sudden episodic apnea (10); Apneic episodes in infancy (15)
